regulation of natural killer cell mediated immunity
Homo sapiens, miEAA, miRPathDB GO Biological process mature

microRNAs (1):
hsa-miR-126-3p
